Set: Clumsiness
Species: Homo sapiens
Database: Harmonizome dataset DisGeNET Gene-Phenotype Associations
Description: Lack of physical coordination resulting in an abnormal tendency to drop items or bump into objects. (Human Phenotype Ontology, HP_0002312)
Link: https://www.disgenet.org/browser/0/1/0/C0233844
Set type: phenotype
Association: gene-phenotype associations curated from genetic association studies
Measurement: genetic association by data aggregation from genome-wide association and other genetic association studies

Genes (48):
ACTA1 AFF2 ALG13 ARSA ATP2B3 ATP7B ATXN3 CAPN3 CAV3 CLN5 CLN8 CWF19L1 DARS2 DCC DNAL4 GJB1 GRIN2B HEPACAM KBTBD13 KCNA1 KCNC3 KLHL41 KMT2B MAPT MYPN
NEB NKX2-1 NTN1 PANK2 PLA2G6 POLR3A PRNP PSAP RAD51 RNF125 RNF168 SCN8A SCO2 SLC22A5 SLC52A2 SLC52A3 TIA1 TPM2 TPM3 TPP1 TTN TWNK UBE3A
